# Anencephaly 1

Organism: Homo sapiens
Source: Rat Genome Database disease ontology annotations
Evidence codes: IAGP association of genotype and phenotype

Characterized by the absence of cranial vault and brain tissues in the fetus. Caused by homozygous mutation in the TRIM36 gene on chromosome 5q22. (OMIM)

Genes annotated directly (1):
- TRIM36 (tripartite motif containing 36): IAGP from ClinVar; IAGP from OMIM; IAGP from ClinVar PMID:25741868

Identifier: DOID:9009020
Synonyms: ANPH1; TRIM36-RELATED CONDITION
Parent terms: is a anencephaly
